Human T-cell leukemia virus 1 infection
Rattus norvegicus, miEAA, KEGG mature

microRNAs (38):
rno-miR-350, rno-miR-26a-5p, rno-miR-384-5p, rno-miR-98-5p, rno-miR-221-5p, rno-miR-181a-5p, rno-miR-30c-5p, rno-miR-363-3p, rno-miR-338-3p, rno-miR-9a-5p, rno-miR-290, rno-let-7a-5p, rno-miR-17-5p, rno-miR-146a-5p, rno-miR-26b-5p, rno-miR-21-3p, rno-miR-133a-5p, rno-miR-200a-3p, rno-miR-208b-3p, rno-miR-106b-5p, rno-miR-21-5p, rno-miR-93-5p, rno-miR-30a-5p, rno-miR-25-3p, rno-miR-322-5p,
rno-miR-34a-5p, rno-miR-132-3p, rno-miR-212-3p, rno-miR-144-3p, rno-miR-30c-1-3p, rno-miR-29a-3p, rno-miR-216a-5p, rno-miR-30b-5p, rno-miR-351-5p, rno-miR-18a-5p, rno-miR-199a-5p, rno-miR-16-5p, rno-miR-499-5p
